# regulation of stem cell differentiation (GO:2000736)

Organism: Drosophila melanogaster
Source: FlyEnrichr library GO Biological Process GeneRIF Predicted zscore
Set type: genes predicted for the term from their co-expression with genes already linked to it

Genes (9):
- ADD1 (ADD domain-containing protein 1)
- mnb (minibrain)
- S (Star)
- mbt (mushroom bodies tiny)
- chif (chiffon)
- Set8 (SET domain containing 8)
- Cdk2 (Cyclin-dependent kinase 2)
- CycE (Cyclin E)
- chm (chameau)
